Organism: Drosophila melanogaster
Source: FlyBase gene groups

Members (12):
- CG9743 (uncharacterized protein)
- CG15531 (uncharacterized protein)
- CG9747 (uncharacterized protein)
- nvd (neverland)
- CG8630 (uncharacterized protein)
- Desat1 (Desaturase 1)
- Fad2 (Fad2)
- Kua (Kua)
- Cyt-b5-r (Cytochrome b5-related)
- Desat2 (Desaturase 2)
- CG17928 (uncharacterized protein)
- ifc (infertile crescent)

Gene group: Desaturases (DESAT)
Identifier: FBgg0001707
Parent terms: subgroup of Oxidoreductases (OXR)
